PMC7166547 F2
Homo sapiens, Enrichr library PFOCR Pathways 2023

Study: PMC7166547
Set type: genes read from a pathway figure of a published paper
Resource: https://pfocr.wikipathways.org/

Genes (10):
IRAK4, IRF3, IRF7, MYD88, TIRAP, IL21, TLR3, TLR4, MAK, CD4
